Organism: Homo sapiens
Source: Harmonizome dataset COMPARTMENTS Curated Protein Localization Evidence Scores
Set type: cellular component
Association: protein-cellular component associations by integrating evidence from manual literature curation
Measurement: association by literature curation

Genes (4):
SYNCRIP, EPRS1, GAPDH, RPL13A

Set: gait complex
A protein complex which mediates interferon-gamma-induced transcript-selective translation inhibition in inflammation processes. The complex binds to stem loop-containing GAIT elements in the 3'-UTR of diverse inflammatory mRNAs and suppresses their translation by blocking the recruitment of the 43S ribosomal complex to m7G cap-bound eIF4G. In humans it includes RPL13A, EPRS, SYNCRIP and GAPDH; mouse complexes lack SYNCRIP. (Gene Ontology, GO_0097452)
